GO term: fucose transmembrane transporter activity
Species: Bos taurus
Database: Gene Ontology annotations
Description: Enables the transfer of fucose from one side of a membrane to the other. Fucose is 6-deoxygalactose and has two enantiomers, D-fucose and L-fucose.
Identifier: GO:0015150
Parent terms: is a hexose transmembrane transporter activity
Aspect: molecular function
Evidence codes: IEA electronic annotation

Genes annotated directly (1):
- SLC2A1 (solute carrier family 2 member 1): enables, IEA
